GO term: adrenomedullin receptor complex
Species: Rattus norvegicus
Database: Gene Ontology annotations
Description: A transmembrane, G protein-coupled signaling receptor complex which is capable of adrenomedullin receptor activity.
Identifier: GO:1903143
Parent terms: is a G protein-coupled receptor dimeric complex; is a calcitonin family receptor complex
Aspect: cellular component
Evidence codes: ISO sequence orthology; ISS sequence or structural similarity

Genes annotated directly (3):
- Calcrl (calcitonin receptor like receptor): part of, ISS; ISO
- Ramp2 (receptor activity modifying protein 2): part of, ISO
- Ramp3 (receptor activity modifying protein 3): part of, ISO
